# ATF4 (activating transcription factor 4)

Organism: Homo sapiens
Source: RegNetwork

Targets (698):
KICS2 HCFC1 CIDECP1 BAMBI MIR124-2HG IRAG1-AS1 MAP4K5 LDAH MBNL1 INSYN1 SULT4A1 CHMP4B CDHR3 RPS27 CAMK2B TRAK1 CREM ZNF593 TNFRSF10B LRRC73 TMEM270 ISCU ZNF184 TOM1 TRPC6
HCN2 MIR4646 BGLAP PAK1 TRAP1 CEP57 TSSK3 SKIL LARP7 EIF2S1 ALG14 MRRF F7 SPACA5 JAK1 EPG5 DQX1 FOXL2 HGSNAT EGFL7 SKP1 TMEM86A FAM217B PNMA6A RCE1
MYEF2 EPDR1 RUSC1 ZBTB21 ZHX2 DDX17 SND1 NFIL3 PAG1 NDEL1 NDUFA10 FILIP1L TM9SF4 PRKACA HHEX IL23A DUSP23 INSYN2A IDH3G MIR124-2 TENM3 SRP54 LRRC8A CABP7 IZUMO1
MXD1 EIF5 MIR329-1 GNG4 TMEM131L NDC80 HMX2 ABRACL SPACA5B LRP6 HSPB8 MORF4L2 MINDY2 IFT57 MAPKAPK2 ADAMTS17 ZNF746 ADGRG1 TMTC4 STIM1 OXSR1 COPA IDI1 GCC1 FAM117B
HNRNPU NEO1 CUL5 S100P SCO2 SHC3 EIF3A LRRC40 UBA52 SLC8A3 UBN2 GPRC5A PKP4 CFL2 ARRB1 LTBP4 KCNF1 VIP PAX6-AS1 LRP3 DNMBP NFKBIB TYMP PCDH9 PFDN6
SH2D2A DDX39B SAFB2 RLIM SSTR5 MAP3K14-AS1 CUL9 DNAJC7 GGNBP2 LPP GPR153 GSK3B KCNN2 SRSF1 GPR20 CHRNA3 PREP HHIP PI4K2B GK USP25 TBC1D32 TCEAL9 BCL2L13 SLC27A3
MIR299 MOCS1 TSPYL1 CDK5R2 LRRTM2 SMARCD1 HP1BP3 CDC14B CALHM1 SLC25A46 SNX16 GNB5 PSMB5 EMSY PLAU UAP1 AMIGO3 METTL4 C6orf47 CLTB PACRGL PAX6 MYBL2 LOC100128164 FRS3
USP3-AS1 TM9SF2 USP8 GABBR2 STX5 IER3 ILRUN RAB7A IPO11 CLDN6 PEX5 SECISBP2 CCDC106 PARD6A MIR411 PRKACG GTF2F2 STAT3 NR4A2 LINC03040 SEC24A VEGFA ZBTB33 ATG5 SCX
MAFF NAV2 AANAT PIP4K2B RPS6KA3 SIK2 SIK1 CSDC2 TTR PREPL MIR4687 CGGBP1 PCYT1A UNCX TAF2 SIRT2 LHX1 ATG16L2 PRELID1 CAMK2N1 RPS18 SIRT1 PMEL SEZ6L2 NFKB1
MAP2K1 SREBF1 PRR3 DDX19B WNT11 TRAIP NPTX1 FMR1 PPM1K SRPRA CDS2 TMEM256 CNTROB RHBDL1 SNCAIP LIG3 MKNK2 PPP4R2 HIPK3 AP4S1 NEFH SIDT1 FOXP2 TMEM147 EML6
CEBPB ARF1 EOGT ALKBH5 RAB2A ETV2 EHD1 CCDC47 RPS6KA4 SIK3 PLSCR3 SARAF PPP1R3F CIAO2B PINX1 HNRNPA2B1 COX4I1 SNAP25 RPS6KA1 ENTPD4 ZNF438 KLF13 SCG3 SMAD1 TOB1
CBX4 SIGMAR1 POLR2C NEUROD6 HRK LINC00602 MIR380 RNF44 CHPF PPIG MIR4738 NUPR1 MIR1197 MUC1 RPS6KA5 ZFY CDH18 CHAC1 FOXL3-OT1 ARIH1 WDR26 ARF4 OSM ATP5MC1 PTGS2
GFY MIR497HG CREBBP ISL2 CNNM4 PKNOX2 TLNRD1 ALKAL2 POLE4 SLC39A5 RGL2 UNK FLJ12825 LDHA MAN1B1 DUSP1 FAM47E WFDC3 ATP6V0C PLCB3 FOXC1 DNAJB11 IRX6 RAB37 MIR1204
ZFX DCAF6 ALOX12-AS1 CGA AHCYL2 NCALD RPS6KA2 TMEM256-PLSCR3 MIR3646 KCTD1 EP300 ENOPH1 ARHGEF10L SSTR2 SLC5A7 STAMBP ATRX TRIM65 KAT5 PRPF40A KDELR1 ZNF367 WNT2 CCND2 EMC3
CCL2 MRPL54 XPO7 ITM2C SLC25A3 SPI1 ERF RAD51C MKLN1 CIRBP-AS1 MIR3678 ATF3 USP2 ANKRD11 UBQLN1 AMOTL2 FLNC LDOC1 HIC1 NFE2L1 NR4A3 TAPT1 ADAMTS3 IFT140 ZNF503-AS2
RASAL1 CNOT12 CRABP2 S1PR2 SIDT2 MIR4733 IGFBP1 LEKR1 LRRC8C-DT HNRNPA3 SAMD4B RPRD1A MIR4310 FAM167A CDIP1 H1-10-AS1 JUND RIOK1 SLC44A4 NUBPL AUP1 CDKL5 LY6G6D CEP55 LOC642366
SSBP3 CAMK2D B4GALT3 OMA1 RNF32 ZZEF1 HID1 KLHL12 CYRIB TREX2 REEP4 MIR9-2HG ANAPC2 NDUFA13 IL6 CEP295NL RFT1 DNAJC9 PRKX ZBTB7A NR3C1 CORO6 CLASP2 SNORA28 NUDT3
PHPT1 SLC7A3 DDX6 FOXN1 HSPA5 CYSTM1 CAMK4 HTRA2 GOLGB1 CEP126 TXNDC5 PET117 LOC100506472 WNT10A YTHDC1 FGF21 ZFP36L2 IBA57 LGR5 XK ULK2 LOX RAB11FIP3 YME1L1 MIR670
CCDC8 ANKRD13C CSNK1G2 MKNK1 ERP29 YIF1B TBX5 ERC1 KCNK12 KCTD15 PYY FLT1 CBARP MGA FBXO4 FBXO42 TDG RORA ZNF576 CRY1 CAMK2G APOE DDR2 VAMP3 DNTTIP1
B4GALNT4 DDIT3 CAMKV ELL2 RPS6KA6 RELT CTBP2 CXCL8 RING1 LINC01220 KIF17 MIR758 TSHZ1 MAGI3 ACAP3 MAP3K13 RNF40 FGF9 PPARD FKBP2 NEDD1 IL11 NOVA1 SNORD84 SURF2
JOSD1 ICA1 CENPE SLITRK2 TLE3 GRAMD1A CXCR5 TRIB3 PTPN2 GOLPH3 TRAPPC10 OR6X1 MOG TBC1D10A MIR4692 PRR14 PCDHAC2 NEK1 TRMT2A C1orf21 HDLBP PJA2 ADK ARMCX1 DDIT4
ZFHX3 PPP1R15A PRRT2 ZFTRAF1 TGIF2 MIR4444-1 CCDC85C MAST1 HOMER1 BRD2 GMPPB TMEM175 FOSB MCL1 ASPSCR1 MARK4 ZWILCH ASNS MYNN LBX1 COX8A MPZL3 RPLP0P2 MIR329-2 MCAM
NICOL1 TM9SF3 FLOT1 GPM6B CDKL3 SHANK1 TH NR2F1 KBTBD6 UBA6 DDX28 ANKS1A MED31 ELOVL5 GINM1 JUN YTHDF1 IGF2BP2 TSPAN31 GATA4 PGS1 ABHD16A ZIM2 PHACTR3 SS18L1
SASH1 TUBGCP2 KAT14 YY1 PRKCE MON2 PDLIM3 NFE2L2 DAPK3 MIR323A MAP1LC3B PPP2R5B EFR3A ELAVL1 CA9 STUB1 GPS2 IRF7 CLASP1 RIC8B CYSRT1 PNMA3 HR MIER3 UBALD1
NRIP3 FN1 NPPC CDK2 MIR3175 SWI5 GDNF DNAJB2 RNF7 CITED4 C4orf33 PRKACB MAPKAPK3 KATNIP SETD5 NOL4 ATP2B1-AS1 TMEM151A PCDH7 SPAG7 OTUB2 GUK1 HIVEP2 GART MAP1LC3A
CPSF7 ADRA1B MIR219A1 PAQR4 LYN KRTAP5-AS1 LOC283335 VWA7 LGALS4 INHBE LNP1 TRIM66 KAT7 INTS7 EBF3 DNAJC27 CHD1 ZCWPW1 LMO4 CSNK1A1 LENG9 AMER2 ACBD4 GATA3 ZNF711
DISC1 CELF6 MLF2 ADRA2C DLGAP1 ITFG2 TCEAL7 OR1L8 PEG3 MDGA2 UCK2 ZMIZ1 HPGD DYNC2LI1 FGF13 PER1 ARMCX6 TTLL5 B4GALT2 ONECUT2 PSD3 FAM131A CEBPG FGF19 FOXD3
NFKBID JAG2 GPBP1 PTCD3 MIR202 MIR212 JUNB JDP2 TGIF2-RAB5IF ZIC4 ATF6B SYN1 MIR378D2 CAMK2A KRTCAP2 ELMO3 CDX4 PPP1R12C YWHAH-AS1 MYADM MIR132 RUNDC3A PTPN14
